stalled ribosome sensor activity
Schizosaccharomyces pombe, Gene Ontology annotations

A molecule that recognizes stalled ribosomes and initiates a signaling response.

Identifier: GO:0170011
Parent terms: is a molecular sensor activity
Aspect: molecular function
Evidence codes: IBA biological aspect of ancestor

Genes annotated directly (1):
- dom34 (translation release factor eRF1 family protein): enables, IBA
